Organism: Homo sapiens
Source: Enrichr library DepMap CRISPR GeneDependency CellLines 2023
Set type: genes whose CRISPR knockout reduces the fitness of a cancer cell line
Resource: https://depmap.org/

Genes (216):
SLC25A5, GLI4, RNF168, CDC25A, LENG1, IGF2BP2, IWS1, EPN3, PPP2R5C, ZNF593, CYS1, FBLIM1, FNDC10, INTS10, KLF16, CD2BP2, SPCS1, WWTR1, P2RY6, HABP4, CYB561, CA5A, E2F3, SH3BP5L, POLR2M,
H2AC7, SDHAF1, ZACN, KCNC4, FOXO3, YPEL3, TAF1D, TAPT1, RUNX2, SCG5, HRAS, TIPARP, ARID2, SMG8, PTH2, BRMS1, C16orf95, KIF18B, HCFC1R1, CMIP, RABL2A, SSBP3, H3C3, CDS2, FOXK1,
FRAT2, C1D, ARHGAP11A, TWF1, CTDNEP1, BET1, KIAA1143, MZT2A, PSTK, LTN1, ATP5MG, SRRM2, REV3L, EPC2, CRYGD, RRP36, NISCH, MED7, TUBG2, SETDB1, DRG1, NUDT16L1, TTC19, CORO6, DMRTB1,
FOXA1, CIAO2A, RELA, NPEPPS, EAF1, CITED4, P3H1, LAMTOR4, NME2, PRCC, LMNB1, BARD1, DPPA5, MAP1LC3B, PYURF, UBE2O, GGTLC1, PABIR1, CPAMD8, CNOT2, TRIR, HNRNPA2B1, LIN54, PROCA1, AAAS,
KRTAP5-1, SIGLEC11, DIAPH3, CXXC1, PCNX3, IPO5, RSRC2, TADA2A, RPE65, GMNN, COG2, ITGAV, GATAD2A, ELMO2, DNM1, AJM1, MED10, OR4K1, FAAP100, INTS14, SEPHS2, FIS1, GNAQ, PLEKHM1, LMNA,
GLRX3, TUBA1A, MYBL2, JUN, TOR2A, SLC39A10, IER3IP1, UFM1, UBE2S, ARHGEF7, PHF12, ENPP7, B3GAT2, H2AC8, ERAL1, EDC4, WDTC1, H1-2, TSC22D2, RCOR2, UFL1, H3C10, PTK2, TYRO3, ZFX,
LST1, YPEL1, TMEM167A, GOLGA6B, NUP35, TEDC2, TMSB10, DPY30, FAAP20, PTTG1, HOXD13, MARK2, PFDN4, NAGLU, SUCO, TXNRD1, ICE2, RANBP1, INS, SEPSECS, MT2A, LIN7C, ARTN, SPTSSA, FGFBP3,
INTS15, RNF123, RSPH9, ZFP36L2, CDCA3, FKBP1A, OR2T2, ZNF622, TMX2, MT1X, DDA1, SNRNP48, KCNJ9, BSN, CCDC12, NACA2, FERMT2, COPS9, ATMIN, MGA, GPATCH8, WDR26, CUL2, NFKBIE, SPAG5,
METTL1, RFC1, ZFC3H1, EPOP, H2AC25, ARL4D, PAQR6, COG6, KCTD10, CARM1, CNTNAP3, PNKP, PPM1G, PEX6, CHTF18, SUZ12

Set: MCC13
